GO term: positive regulation of chromosome organization
Species: Mus musculus
Database: Gene Ontology annotations
Description: Any process that activates or increases the frequency, rate or extent of chromosome organization.
Identifier: GO:2001252
Synonyms: positive regulation of chromosome organisation
Parent terms: is a positive regulation of organelle organization; is a regulation of chromosome organization
Regulates: positively regulates chromosome organization
Child terms with annotated genes: positive regulation of telomere maintenance (77); positive regulation of sister chromatid cohesion (12); positive regulation of mitotic sister chromatid segregation (9); positive regulation of synaptonemal complex assembly (1); positive regulation of chromatin organization (3); positive regulation of chromosome condensation (8)
Aspect: biological process
Evidence codes: IEA electronic annotation; IMP mutant phenotype; ISO sequence orthology

Genes annotated directly (2):
- Lig4 (ligase IV, DNA, ATP-dependent): involved in, IEA; ISO
- Shcbp1l (Shc SH2-domain binding protein 1-like): involved in, IMP PMID:24557841

Further genes annotated to more specific terms (109):
- Parn (poly(A)-specific ribonuclease (deadenylation nuclease))
- Ptges3 (prostaglandin E synthase 3)
- Atrx (ATRX, chromatin remodeler)
- Terf2ip (telomeric repeat binding factor 2, interacting protein)
- Nsmce2 (NSE2/MMS21 homolog, SMC5-SMC6 complex SUMO ligase)
- Yy1 (YY1 transcription factor)
- Ercc1 (excision repair cross-complementing rodent repair deficiency, complementation group 1)
- Cdk2 (cyclin dependent kinase 2)
- Mcrs1 (microspherule protein 1)
- Ino80 (INO80 complex subunit)
- Actl6a (actin-like 6A)
- Tfpt (TCF3 (E2A) fusion partner)
- Mre11a (MRE11A homolog A, double strand break repair nuclease)
- Terf1 (telomeric repeat binding factor 1)
- Uchl5 (ubiquitin carboxyl-terminal esterase L5)
- 1810009A15Rik (RIKEN cDNA 1810009A15 gene)
- Nbn (nibrin)
- Ppp1r10 (protein phosphatase 1, regulatory subunit 10)
- Ska3 (spindle and kinetochore associated complex subunit 3)
- Prap1 (proline-rich acidic protein 1)
- Wrap53 (WD repeat containing, antisense to Trp53)
- Myc (Myc proto-oncogene, bHLH transcription factor)
- Actr8 (ARP8 actin-related protein 8)
- Cct2 (chaperonin containing TCP1 subunit 2)
- Pml (promyelocytic leukemia)
- Map3k4 (mitogen-activated protein kinase kinase kinase 4)
- Naf1 (nuclear assembly factor 1 ribonucleoprotein)
- Cdk1 (cyclin dependent kinase 1)
- Sgo2a (shugoshin 2A)
- Terc (telomerase RNA component)
- Nabp2 (nucleic acid binding protein 2)
- Pkib (protein kinase inhibitor beta, cAMP dependent, testis specific)
- Nfrkb (nuclear factor related to kappa B binding protein)
- Mapkapk5 (MAP kinase-activated protein kinase 5)
- Ruvbl1 (RuvB-like AAA ATPase 1)
- Ncapd2 (non-SMC condensin I complex, subunit D2)
- Mapk15 (mitogen-activated protein kinase 15)
- Bub1 (BUB1, mitotic checkpoint serine/threonine kinase)
- Nvl (nuclear VCP-like)
- Ddx11 (DEAD/H box helicase 11)
- Ska1 (spindle and kinetochore associated complex subunit 1)
- Macroh2a1 (macroH2A.1 histone)
- Ino80c (INO80 complex subunit C)
- Fen1 (flap structure specific endonuclease 1)
- Sirt6 (sirtuin 6)
- Pnkp (polynucleotide kinase 3'- phosphatase)
- Ino80b (INO80 complex subunit B)
- Actr5 (ARP5 actin-related protein 5)
- Prkcq (protein kinase C, theta)
- Tal1 (T cell acute lymphocytic leukemia 1)
- Tnks (tankyrase, TRF1-interacting ankyrin-related ADP-ribose polymerase)
- Ankrd66 (ankyrin repeat domain 66)
- Rtel1 (regulator of telomere elongation helicase 1)
- Gch1 (GTP cyclohydrolase 1)
- Dkc1 (dyskeratosis congenita 1, dyskerin)
- Gnl3 (guanine nucleotide binding protein nucleolar 3)
- Ncaph2 (non-SMC condensin II complex, subunit H2)
- Redic1 (regulator of DNA class I crossover intermediates 1)
- Ino80d (INO80 complex subunit D)
- Ncaph (non-SMC condensin I complex, subunit H)
- Cct5 (chaperonin containing TCP1 subunit 5)
- Hnrnpa1 (heterogeneous nuclear ribonucleoprotein A1)
- Slf1 (SMC5-SMC6 complex localization factor 1)
- Tinf2 (Terf1 (TRF1)-interacting nuclear factor 2)
- Wnt3a (WNT family member 3A)
- Ncapd3 (non-SMC condensin II complex, subunit D3)
- Potefam3a (POTE ankyrin domain family member 3A)
- Sfpq (splicing factor proline/glutamine rich (polypyrimidine tract binding protein associated))
- Nek2 (NIMA (never in mitosis gene a)-related expressed kinase 2)
- Rad21 (RAD21 cohesin complex component)
- Map2k7 (mitogen-activated protein kinase kinase 7)
- Acd (adrenocortical dysplasia)
- Pot1b (protection of telomeres 1B)
- Hnrnpa2b1 (heterogeneous nuclear ribonucleoprotein A2/B1)
- Slx4 (SLX4 structure-specific endonuclease subunit)
- Nek7 (NIMA (never in mitosis gene a)-related expressed kinase 7)
- Ncapg2 (non-SMC condensin II complex, subunit G2)
- Dhx36 (DEAH-box helicase 36)
- Cct4 (chaperonin containing TCP1 subunit 4)
- Ctnnb1 (catenin beta 1)
- Pot1a (protection of telomeres 1A)
- Atm (ataxia telangiectasia mutated)
- Terf2 (telomeric repeat binding factor 2)
- Aurkb (aurora kinase B)
- Cct3 (chaperonin containing TCP1 subunit 3)
- Cct6a (chaperonin containing TCP1 subunit 6A)
- Smc4 (structural maintenance of chromosomes 4)
- Mad1l1 (MAD1 mitotic arrest deficient 1-like 1)
- Tpr (translocated promoter region, nuclear basket protein)
- Tnks2 (tankyrase, TRF1-interacting ankyrin-related ADP-ribose polymerase 2)
- Slf2 (SMC5-SMC6 complex localization factor 2)
- Ncapg (non-SMC condensin I complex, subunit G)
- Numa1 (nuclear mitotic apparatus protein 1)
- Ruvbl2 (RuvB-like AAA ATPase 2)
- Rad50 (RAD50 double strand break repair protein)
- Cct7 (chaperonin containing TCP1 subunit 7)
- Tcp1 (t-complex protein 1)
- Atr (ataxia telangiectasia and Rad3 related)
- Kat5 (K(lysine) acetyltransferase 5)
- Slx1b (structure-specific endonuclease subunit SLX1B)
- Klf4 (Kruppel-like transcription factor 4 (gut))
- Smc5 (structural maintenance of chromosomes 5)
- Cct8 (chaperonin containing TCP1 subunit 8)
- Mapk1 (mitogen-activated protein kinase 1)
- Mapk3 (mitogen-activated protein kinase 3)
- Fbxo4 (F-box protein 4)
- Mad2l1bp (MAD2L1 binding protein)
- Smc2 (structural maintenance of chromosomes 2)
- Hnrnpd (heterogeneous nuclear ribonucleoprotein D)
